Set: 18497862-TableS5
Species: Homo sapiens
Database: Enrichr library GeneSigDB
Study: PMID:18497862
Set type: gene signatures transcribed from tables of published papers
Resource: https://pubmed.ncbi.nlm.nih.gov/22110038/

Genes (96):
- DPH2 (diphthamide biosynthesis 2)
- ZNF180 (zinc finger protein 180)
- ORC3 (origin recognition complex subunit 3)
- COPS3 (COP9 signalosome subunit 3)
- NVL (nuclear VCP like)
- KASH5 (KASH domain containing 5)
- CISH (cytokine inducible SH2 containing protein)
- TOMM40L (translocase of outer mitochondrial membrane 40 like)
- FITM1 (fat storage inducing transmembrane protein 1)
- MUC3A (mucin 3A, cell surface associated)
- TBATA (thymus, brain and testes associated)
- DYNC1I2 (dynein cytoplasmic 1 intermediate chain 2)
- RP4-697K14.7
- TNS4 (tensin 4)
- FOSL1 (FOS like 1, AP-1 transcription factor subunit)
- MFAP4 (microfibril associated protein 4)
- UTF1 (undifferentiated embryonic cell transcription factor 1)
- DBN1 (drebrin 1)
- MLLT1 (MLLT1 super elongation complex subunit)
- PTPA (protein phosphatase 2 phosphatase activator)
- CCNT2 (cyclin T2)
- KLHDC8B (kelch domain containing 8B)
- ELMOD3 (ELMO domain containing 3)
- USH2A (usherin)
- OLIG3 (oligodendrocyte transcription factor 3)
- PODN (podocan)
- COPS4 (COP9 signalosome subunit 4)
- CHORDC1 (cysteine and histidine rich domain containing 1)
- SPTBN5 (spectrin beta, non-erythrocytic 5)
- WDR12 (WD repeat domain 12)
- CYP1A2 (cytochrome P450 family 1 subfamily A member 2)
- TWF1 (twinfilin actin binding protein 1)
- SLCO1A2 (solute carrier organic anion transporter family member 1A2)
- TULP3 (TUB like protein 3)
- GLMN (glomulin)
- B3GAT1 (beta-1,3-glucuronyltransferase 1)
- GRM4 (glutamate metabotropic receptor 4)
- SPATA3 (spermatogenesis associated 3)
- ANAPC4 (anaphase promoting complex subunit 4)
- KCNIP2 (potassium voltage-gated channel interacting protein 2)
- IDO2 (indoleamine 2,3-dioxygenase 2)
- TCTN3 (tectonic family member 3)
- PNO1 (partner of NOB1 homolog)
- USH1G (USH1 protein network component sans)
- PRLHR (prolactin releasing hormone receptor)
- IFNA8 (interferon alpha 8)
- ZNF567 (zinc finger protein 567)
- CORO1B (coronin 1B)
- FGG (fibrinogen gamma chain)
- FAM131C (family with sequence similarity 131 member C)
- ASCL2 (achaete-scute family bHLH transcription factor 2)
- ASF1A (anti-silencing function 1A histone chaperone)
- TMEM176A (transmembrane protein 176A)
- TCF21 (transcription factor 21)
- P2RX6 (purinergic receptor P2X 6)
- MED8 (mediator complex subunit 8)
- PI16 (peptidase inhibitor 16)
- OAS2 (2'-5'-oligoadenylate synthetase 2)
- KRT15 (keratin 15)
- ZFR (zinc finger RNA binding protein)
- KRT38 (keratin 38)
- CMTM5 (CKLF like MARVEL transmembrane domain containing 5)
- FXYD7 (FXYD domain containing ion transport regulator 7)
- ZNF384 (zinc finger protein 384)
- MSH4 (mutS homolog 4)
- NOP58 (NOP58 ribonucleoprotein)
- HOXA6 (homeobox A6)
- TRIM50 (tripartite motif containing 50)
- ADGRL1 (adhesion G protein-coupled receptor L1)
- NUP133 (nucleoporin 133)
- PPP2R3A (protein phosphatase 2 regulatory subunit B''alpha)
- SLC67A2 (solute carrier family 67 member 2)
- TCP11L1 (t-complex 11 like 1)
- WDR46 (WD repeat domain 46)
- RAP2B (RAP2B, member of RAS oncogene family)
- AFG2B (AAA ATPase AFG2B)
- SDHD (succinate dehydrogenase complex subunit D)
- KPNA3 (karyopherin subunit alpha 3)
- NALF2 (NALCN channel auxiliary factor 2)
- LAMA3 (laminin subunit alpha 3)
- ADRA1D (adrenoceptor alpha 1D)
- GNL2 (G protein nucleolar 2)
- KDR (kinase insert domain receptor)
- BAIAP2 (BAR/IMD domain containing adaptor protein 2)
- LCMT2 (leucine carboxyl methyltransferase 2)
- THUMPD3 (THUMP domain 3 tRNA guanosine methyltransferase)
- HSPD1 (heat shock protein family D (Hsp60) member 1)
- SLC22A7 (solute carrier family 22 member 7)
- FBXO3 (F-box protein 3)
- DNTTIP2 (deoxynucleotidyltransferase terminal interacting protein 2)
- RCAN3 (regulator of calcineurin 3)
- LGALS12 (galectin 12)
- HSPA8 (heat shock protein family A (Hsp70) member 8)
- LYAR (Ly1 antibody reactive)
- ABCB10 (ATP binding cassette subfamily B member 10)
- VN1R2 (vomeronasal 1 receptor 2)
